Organism: Schizosaccharomyces pombe
Source: Gene Ontology annotations
Aspect: cellular component
Evidence codes: IBA biological aspect of ancestor; IDA direct assay; IPI physical interaction

Genes annotated directly (3):
- pcf1: part of, IDA PMID:18761674; IPI PMID:25313826; IBA
- pcf3 (CAF assembly factor complex subunit B Pcf3): part of, IDA PMID:18761674; IPI PMID:25313826
- pcf2 (CAF assembly factor complex subunit B Pcf2): part of, IDA PMID:18761674; IPI PMID:25313826; IBA

GO term: CAF-1 complex
A conserved heterotrimeric protein complex that promotes histone H3 and H4 deposition onto newly synthesized DNA during replication or DNA repair; specifically facilitates replication-dependent nucleosome assembly with the major histone H3 (H3.1). In many species the CAF-1 subunits are designated p150, p60, and p48.
Identifier: GO:0033186
Synonyms: chromatin assembly factor 1 complex
Parent terms: is a protein-containing complex
